# ECM-receptor interaction

Organism: Homo sapiens
Source: miEAA, miRPathDB KEGG mature

microRNAs (7):
- hsa-miR-143-3p
- hsa-miR-29a-3p
- hsa-miR-29b-1-5p
- hsa-miR-29b-3p
- hsa-miR-29c-3p
- hsa-miR-5739
- hsa-miR-652-5p
